MRPL50 (Homo sapiens): relations recorded in curated interaction databases

MRPL50 interacts with AARS2 (BioGRID) [PMID 34079125]; ACAD9 (BioGRID) [PMID 32877691]; ALDH5A1 (IntAct/BioGRID) [PMID 28514442]; ALYREF (IntAct/BioGRID) [PMID 30833792]; ATAD3A (IntAct) [PMID 22453275]; ATP5MF (BioGRID) [PMID 26496610]; ATP6V0A1 (BioGRID) [PMID 22939629]; ATP6V1B1 (BioGRID) [PMID 22939629]; AUH (BioGRID) [PMID 32877691]; AURKAIP1 (IntAct/BioGRID) [PMID 29568061, 32737313]; C1QBP (BioGRID) [PMID 32877691]; C8orf82 (BioGRID) [PMID 32877691]; CCDC90B (BioGRID) [PMID 32877691]; CHCHD1 (IntAct/BioGRID) [PMID 32737313, 32877691]; CORO7 (IntAct/BioGRID) [PMID 26496610]; COX15 (IntAct/BioGRID) [PMID 29128334]; COX8A (BioGRID) [PMID 34079125]; CS (BioGRID) [PMID 32877691]; CUL3 (IntAct/BioGRID) [PMID 21145461]; DAP3 (IntAct) [PMID 32737313]; DCPS (BioGRID) [PMID 29478914]; DDX28 (BioGRID) [PMID 32877691]; DHX30 (BioGRID) [PMID 32877691]; DNAJA3 (BioGRID) [PMID 33957083]; DNAJC15 (BioGRID) [PMID 33957083].
MRPL50 interacts with DNAJC19 (BioGRID) [PMID 33957083]; DNAJC28 (BioGRID) [PMID 33957083]; DUSP1 (IntAct/BioGRID) [PMID 31980649]; DUSP11 (BioGRID) [PMID 27432908]; E2F4 (BioGRID) [PMID 35253629]; ERCC6 (BioGRID) [PMID 31722399]; EXD2 (BioGRID) [PMID 32877691]; EXOSC7 (IntAct/BioGRID) [PMID 26496610]; FAM120A (IntAct/BioGRID) [PMID 26496610, 33961781]; FASTKD2 (IntAct/BioGRID) [PMID 26496610, 32877691]; FASTKD3 (BioGRID) [PMID 32877691]; FASTKD5 (BioGRID) [PMID 32877691]; FGF11 (BioGRID) [PMID 28027390]; FLOT1 (BioGRID) [PMID 22939629]; FOXB1 (IntAct/BioGRID) [PMID 25609649]; GADD45GIP1 (IntAct/BioGRID) [PMID 25278503, 26496610, 28514442, 28892042, 32737313, 33961781]; GAR1 (IntAct/BioGRID) [PMID 26496610]; GATD3 (BioGRID) [PMID 32877691]; GDF15 (IntAct/BioGRID) [PMID 26496610]; GFM1 (IntAct/BioGRID) [PMID 32737313, 32877691]; GFM2 (BioGRID) [PMID 32877691]; GLI4 (BioGRID) [PMID 33961781]; GRSF1 (BioGRID) [PMID 32877691]; GTF3C3 (IntAct/BioGRID) [PMID 26496610]; GTPBP10 (IntAct/BioGRID) [PMID 28514442, 33961781].
MRPL50 interacts with H1-7 (BioGRID) [PMID 33961781]; H2AC20 (BioGRID) [PMID 33961781]; HINT2 (BioGRID) [PMID 32877691]; HNRNPA1 (BioGRID) [PMID 33961781]; HNRNPU (IntAct/BioGRID) [PMID 26496610, 33961781]; HSCB (BioGRID) [PMID 33957083]; HSPD1 (IntAct/BioGRID) [PMID 29568061]; ILF2 (BioGRID) [PMID 22939629]; IMMP2L (IntAct/BioGRID) [PMID 31617661]; KCNAB2 (IntAct/BioGRID) [PMID 26496610]; KIF14 (BioGRID) [PMID 31586073]; KIF20A (BioGRID) [PMID 31586073]; KLF12 (IntAct/BioGRID) [PMID 35140242]; LIN28A (BioGRID) [PMID 33961781]; LONP1 (BioGRID) [PMID 32877691]; LRPPRC (BioGRID) [PMID 32877691]; LTN1 (BioGRID) [PMID 29540532]; MALSU1 (IntAct/BioGRID) [PMID 28514442, 28892042, 33961781]; MCU (BioGRID) [PMID 32877691]; MCUB (BioGRID) [PMID 32877691]; MDH2 (BioGRID) [PMID 32877691]; METTL15 (BioGRID) [PMID 32877691]; METTL17 (BioGRID) [PMID 32877691]; MGST3 (IntAct) [PMID 29568061]; MICALL1 (IntAct/BioGRID) [PMID 26496610].
MRPL50 interacts with MIEF1 (IntAct) [PMID 28892042]; MOCOS (IntAct/BioGRID) [PMID 26496610]; MRM1 (BioGRID) [PMID 29568061]; MRM3 (IntAct/BioGRID) [PMID 28514442, 33961781]; MRPL1 (IntAct/BioGRID) [PMID 26496610, 28514442, 33961781]; MRPL10 (IntAct/BioGRID) [PMID 25278503, 26496610, 28514442, 28892042, 32737313, 33961781]; MRPL11 (IntAct/BioGRID) [PMID 25278503, 28514442, 28892042, 32737313, 32877691, 33961781]; MRPL12 (IntAct/BioGRID) [PMID 26496610, 28514442, 32737313, 33961781]; MRPL13 (IntAct/BioGRID) [PMID 25278503, 26496610, 28514442, 28892042, 32737313, 33961781]; MRPL14 (IntAct/BioGRID) [PMID 25278503, 26496610, 28514442, 28892042, 32737313]; MRPL15 (IntAct/BioGRID) [PMID 22939629, 25278503, 26496610, 28514442, 28892042, 32737313 and 1 more]; MRPL16 (IntAct/BioGRID) [PMID 25278503, 26496610, 28514442, 28892042, 32737313, 33961781]; MRPL17 (IntAct/BioGRID) [PMID 24981860, 25278503, 26496610, 28514442, 28892042, 32737313 and 1 more]; MRPL18 (IntAct/BioGRID) [PMID 25278503, 26496610, 28514442, 28892042, 33961781]; MRPL19 (IntAct/BioGRID) [PMID 22939629, 24981860, 25278503, 26496610, 28514442, 28892042 and 2 more]; MRPL2 (IntAct/BioGRID) [PMID 25278503, 26496610, 28514442, 28892042, 32737313, 33961781]; MRPL20 (IntAct/BioGRID) [PMID 25278503, 26496610, 28514442, 28892042, 32737313, 33961781]; MRPL21 (IntAct/BioGRID) [PMID 24981860, 25278503, 26496610, 28514442, 28892042, 32737313 and 1 more]; MRPL22 (IntAct/BioGRID) [PMID 25278503, 26496610, 28514442, 28892042, 33961781]; MRPL23 (IntAct/BioGRID) [PMID 25278503, 26496610, 28514442, 28892042, 32737313, 33961781]; MRPL24 (IntAct/BioGRID) [PMID 25278503, 26496610, 28514442, 28892042, 32737313, 33961781]; MRPL27 (IntAct/BioGRID) [PMID 24981860, 25278503, 26496610, 28514442, 28892042, 32737313 and 1 more]; MRPL28 (IntAct/BioGRID) [PMID 25278503, 26186194, 26496610, 28514442, 28892042, 32737313 and 1 more]; MRPL3 (IntAct/BioGRID) [PMID 25278503, 26496610, 28514442, 28892042, 32737313, 33961781]; MRPL30 (IntAct/BioGRID) [PMID 24981860, 25278503, 26496610, 28514442, 28892042, 32737313 and 1 more].
MRPL50 interacts with MRPL32 (IntAct/BioGRID) [PMID 22939629, 25278503, 26496610, 28514442, 28892042, 32737313 and 1 more]; MRPL33 (IntAct/BioGRID) [PMID 25278503, 26496610, 28514442, 28892042, 32737313, 33961781]; MRPL34 (IntAct/BioGRID) [PMID 25278503, 26496610, 28514442, 28892042, 32737313, 33961781]; MRPL35 (IntAct/BioGRID) [PMID 25278503, 26496610, 28514442, 28892042, 32737313, 33961781]; MRPL36 (IntAct) [PMID 25278503, 28892042, 32737313]; MRPL37 (IntAct/BioGRID) [PMID 22939629, 25278503, 26496610, 28514442, 28892042, 32737313 and 1 more]; MRPL38 (IntAct/BioGRID) [PMID 22939629, 25278503, 26496610, 28514442, 28892042, 32737313 and 1 more]; MRPL39 (IntAct/BioGRID) [PMID 24981860, 25278503, 26186194, 26496610, 28514442, 28892042 and 2 more]; MRPL4 (IntAct/BioGRID) [PMID 24981860, 25278503, 26186194, 26496610, 28514442, 28892042 and 2 more]; MRPL40 (IntAct/BioGRID) [PMID 22939629, 25278503, 26496610, 28514442, 28892042, 32737313 and 1 more]; MRPL41 (IntAct/BioGRID) [PMID 25278503, 26496610, 28514442, 28892042, 32737313, 33961781]; MRPL42 (IntAct/BioGRID) [PMID 25278503, 26496610, 28514442, 28892042, 32737313, 33961781]; MRPL43 (IntAct/BioGRID) [PMID 25278503, 26496610, 28514442, 28892042, 32737313, 33961781]; MRPL44 (IntAct/BioGRID) [PMID 22939629, 24981860, 25278503, 26496610, 28514442, 28892042 and 2 more]; MRPL45 (IntAct/BioGRID) [PMID 22939629, 25278503, 26496610, 28514442, 28892042, 32737313 and 1 more]; MRPL46 (IntAct/BioGRID) [PMID 25278503, 26496610, 28514442, 28892042, 32737313, 33961781]; MRPL47 (IntAct/BioGRID) [PMID 22939629, 25278503, 26186194, 26496610, 28514442, 28892042 and 2 more]; MRPL48 (IntAct/BioGRID) [PMID 25278503, 26496610, 28514442, 28892042, 32737313, 33961781]; MRPL49 (IntAct/BioGRID) [PMID 24981860, 25278503, 26496610, 28514442, 28892042, 32737313 and 1 more]; MRPL51 (IntAct/BioGRID) [PMID 25278503, 26496610, 28514442, 28892042, 32737313, 33961781]; MRPL52 (IntAct/BioGRID) [PMID 25278503, 26496610, 28514442, 28892042, 33961781]; MRPL53 (IntAct/BioGRID) [PMID 25278503, 26496610, 28514442, 28892042, 32737313, 33961781]; MRPL54 (IntAct/BioGRID) [PMID 26496610, 28892042, 32737313]; MRPL55 (IntAct/BioGRID) [PMID 26496610, 28514442, 28892042, 32737313, 33961781]; MRPL57 (IntAct/BioGRID) [PMID 22939629, 25278503, 28514442, 28892042, 32737313, 33961781].
MRPL50 interacts with MRPL58 (IntAct/BioGRID) [PMID 20186120, 25278503, 26496610, 28514442, 28892042, 32737313 and 2 more]; MRPL9 (IntAct/BioGRID) [PMID 25278503, 26496610, 28514442, 28892042, 32737313, 33961781]; MRPS10 (IntAct) [PMID 32737313]; MRPS11 (IntAct) [PMID 32737313]; MRPS12 (IntAct/BioGRID) [PMID 32737313, 32877691]; MRPS14 (IntAct) [PMID 32737313]; MRPS15 (IntAct) [PMID 32737313]; MRPS16 (IntAct) [PMID 32737313]; MRPS17 (IntAct) [PMID 32737313]; MRPS18A (IntAct/BioGRID) [PMID 24981860, 25278503, 26496610, 28514442, 28892042, 32737313 and 1 more]; MRPS18B (IntAct) [PMID 32737313]; MRPS18C (IntAct) [PMID 32737313]; MRPS2 (IntAct) [PMID 32737313]; MRPS21 (IntAct) [PMID 32737313]; MRPS22 (IntAct) [PMID 32737313]; MRPS23 (IntAct) [PMID 32737313]; MRPS24 (IntAct) [PMID 32737313]; MRPS25 (IntAct) [PMID 32737313]; MRPS26 (IntAct/BioGRID) [PMID 32737313, 32877691]; MRPS27 (IntAct) [PMID 32737313]; MRPS28 (IntAct) [PMID 32737313]; MRPS30 (IntAct/BioGRID) [PMID 25278503, 26186194, 26496610, 28514442, 28892042, 32737313 and 1 more]; MRPS31 (IntAct) [PMID 32737313]; MRPS33 (IntAct) [PMID 32737313]; MRPS34 (IntAct) [PMID 32737313].
MRPL50 interacts with MRPS35 (IntAct/BioGRID) [PMID 26496610, 32737313]; MRPS5 (IntAct) [PMID 32737313]; MRPS6 (IntAct/BioGRID) [PMID 26496610, 32737313]; MRPS7 (IntAct) [PMID 32737313]; MRPS9 (IntAct/BioGRID) [PMID 22939629, 32737313]; MRRF (BioGRID) [PMID 32877691]; MT-CYB (IntAct/BioGRID) [PMID 28514442, 33961781]; MT-ND5 (IntAct/BioGRID) [PMID 28514442]; MTERF3 (IntAct/BioGRID) [PMID 26496610, 28514442, 32877691, 33961781]; MTFMT (BioGRID) [PMID 32877691]; MTG1 (BioGRID) [PMID 32877691]; MTG2 (BioGRID) [PMID 32877691]; MTIF2 (BioGRID) [PMID 32877691]; MTIF3 (BioGRID) [PMID 32877691]; MTRES1 (BioGRID) [PMID 32877691]; MTRF1 (BioGRID) [PMID 32877691]; MTRF1L (BioGRID) [PMID 32877691]; MTRFR (BioGRID) [PMID 32877691]; MYC (BioGRID) [PMID 35013218]; MYCN (BioGRID) [PMID 35013218]; NDUFAB1 (IntAct) [PMID 28892042]; NGRN (IntAct/BioGRID) [PMID 26496610, 32877691, 33961781]; NHP2 (BioGRID) [PMID 24981860]; NPM1 (BioGRID) [PMID 23402259]; OXA1L (IntAct/BioGRID) [PMID 26496610, 33961781].
MRPL50 interacts with PCF11 (IntAct/BioGRID) [PMID 26496610]; PDGFB (BioGRID) [PMID 33961781]; PDK1 (IntAct/BioGRID) [PMID 29568061]; PMPCA (BioGRID) [PMID 32877691]; PMPCB (BioGRID) [PMID 32877691]; PRKCZ (BioGRID) [PMID 29491746]; PRR3 (BioGRID) [PMID 33961781]; PSME3 (BioGRID) [PMID 35271311]; PTCD1 (IntAct/BioGRID) [PMID 28514442, 33961781]; PTCD3 (IntAct) [PMID 32737313]; PTPN12 (IntAct/BioGRID) [PMID 31980649]; RARA (BioGRID) [PMID 23402259]; RBMS2 (BioGRID) [PMID 33961781]; RC3H1 (BioGRID) [PMID 30209976]; RC3H2 (BioGRID) [PMID 30209976]; RCC1L (IntAct/BioGRID) [PMID 26496610]; REEP3 (IntAct/BioGRID) [PMID 26496610]; RHOA (BioGRID) [PMID 31871319]; RHOG (BioGRID) [PMID 31871319]; RIF1 (BioGRID) [PMID 22939629]; RNF213 (IntAct/BioGRID) [PMID 26496610]; RNPS1 (BioGRID) [PMID 24981860]; RPL13 (BioGRID) [PMID 26186194, 33961781]; RPL17 (BioGRID) [PMID 33961781]; RPL19 (BioGRID) [PMID 33961781].
MRPL50 interacts with RPL26 (BioGRID) [PMID 33961781]; RPL27A (BioGRID) [PMID 33961781]; RPL35 (BioGRID) [PMID 33961781]; RPL37 (BioGRID) [PMID 33961781]; RPS8 (BioGRID) [PMID 33961781]; RPUSD3 (IntAct/BioGRID) [PMID 26496610]; RPUSD4 (BioGRID) [PMID 32877691]; RTN4IP1 (IntAct/BioGRID) [PMID 26496610]; SAP18 (BioGRID) [PMID 24981860]; SLC25A10 (BioGRID) [PMID 26496610]; SLC25A3 (BioGRID) [PMID 22939629]; SLIRP (BioGRID) [PMID 32877691]; SMAD4 (BioGRID) [PMID 31932471]; SMC1A (IntAct/BioGRID) [PMID 26496610]; SNRNP70 (BioGRID) [PMID 29802200]; SRSF10 (BioGRID) [PMID 24981860]; SRSF3 (BioGRID) [PMID 33961781]; SRSF5 (BioGRID) [PMID 33961781]; SRSF7 (BioGRID) [PMID 33961781]; SSBP1 (BioGRID) [PMID 32877691]; SUCLG2 (BioGRID) [PMID 22939629]; SURF1 (BioGRID) [PMID 32877691]; SYNCRIP (IntAct/BioGRID) [PMID 26496610]; TACO1 (BioGRID) [PMID 32877691]; TAGLN (IntAct) [PMID 32774160].
MRPL50 interacts with TBC1D8 (IntAct/BioGRID) [PMID 26496610]; TBRG4 (BioGRID) [PMID 32877691]; TEFM (BioGRID) [PMID 32877691]; TEX19 (BioGRID) [PMID 33961781]; TFAM (BioGRID) [PMID 32877691]; THAP9 (IntAct/BioGRID) [PMID 26496610]; TLN1 (IntAct/BioGRID) [PMID 26496610]; TMEM177 (BioGRID) [PMID 22939629]; TMEM70 (BioGRID) [PMID 32877691]; TNIP2 (BioGRID) [PMID 27609421]; TPM4 (BioGRID) [PMID 33961781]; TRA2A (BioGRID) [PMID 24981860]; TRA2B (BioGRID) [PMID 24981860]; TRMT61B (IntAct/BioGRID) [PMID 29568061]; TRUB2 (IntAct/BioGRID) [PMID 26496610, 28514442, 32877691, 33961781]; TSFM (BioGRID) [PMID 32877691]; TSR1 (BioGRID) [PMID 22939629]; TST (IntAct/BioGRID) [PMID 26496610]; TUFM (BioGRID) [PMID 32877691]; UBE2O (BioGRID) [PMID 36273042]; UBR2 (IntAct/BioGRID) [PMID 26496610]; VIRMA (BioGRID) [PMID 29507755]; VWA8 (BioGRID) [PMID 32877691]; XRCC2 (IntAct/BioGRID) [PMID 26496610]; XRN2 (BioGRID) [PMID 29395067].
MRPL50 interacts with YARS2 (IntAct/BioGRID) [PMID 26496610]; YBX1 (BioGRID) [PMID 33961781]; YBX2 (BioGRID) [PMID 33961781]; ZC3H15 (IntAct/BioGRID) [PMID 26496610]; ZC3HAV1 (BioGRID) [PMID 29395067]; ZRANB1 (BioGRID) [PMID 35944360].
MRPL50 is in a complex with DAP3 (CORUM) [PMID 14681386]; GADD45GIP1 (IntAct) [PMID 14681455, 25838379, 26789594, 27023846]; KGD4 (CORUM) [PMID 14681386]; LACTB (CORUM) [PMID 14681386]; MRPL1 (IntAct/CORUM) [PMID 14681386, 14681455, 25838379, 26789594, 27023846]; MRPL10 (IntAct/CORUM) [PMID 14681386, 14681455, 25838379, 26789594, 27023846]; MRPL11 (IntAct/CORUM) [PMID 14681386, 14681455, 25838379, 26789594, 27023846]; MRPL12 (IntAct/CORUM) [PMID 14681386, 14681455, 25838379, 26789594, 27023846]; MRPL13 (IntAct/CORUM) [PMID 14681386, 14681455, 25838379, 26789594, 27023846]; MRPL14 (IntAct/CORUM) [PMID 14681386, 14681455, 25838379, 26789594, 27023846]; MRPL15 (IntAct/CORUM) [PMID 14681386, 14681455, 25838379, 26789594, 27023846]; MRPL16 (IntAct/CORUM) [PMID 14681386, 14681455, 25838379, 26789594, 27023846]; MRPL17 (IntAct/CORUM) [PMID 14681386, 14681455, 25838379, 26789594, 27023846]; MRPL18 (IntAct/CORUM) [PMID 14681386, 14681455, 25838379, 26789594, 27023846]; MRPL19 (IntAct/CORUM) [PMID 14681386, 14681455, 25838379, 26789594, 27023846]; MRPL2 (IntAct/CORUM) [PMID 14681386, 14681455, 25838379, 26789594, 27023846]; MRPL20 (IntAct/CORUM) [PMID 14681386, 14681455, 25838379, 26789594, 27023846]; MRPL21 (IntAct/CORUM) [PMID 14681386, 14681455, 25838379, 26789594, 27023846]; MRPL22 (IntAct/CORUM) [PMID 14681386, 14681455, 25838379, 26789594, 27023846]; MRPL23 (IntAct/CORUM) [PMID 14681386, 14681455, 25838379, 26789594, 27023846]; MRPL24 (IntAct/CORUM) [PMID 14681386, 14681455, 25838379, 26789594, 27023846]; MRPL27 (IntAct/CORUM) [PMID 14681386, 14681455, 25838379, 26789594, 27023846]; MRPL28 (IntAct/CORUM) [PMID 14681386, 14681455, 25838379, 26789594, 27023846]; MRPL3 (IntAct/CORUM) [PMID 14681386, 14681455, 25838379, 26789594, 27023846]; MRPL30 (IntAct/CORUM) [PMID 14681386, 14681455, 25838379, 26789594, 27023846].
MRPL50 is in a complex with MRPL32 (IntAct/CORUM) [PMID 14681386, 14681455, 25838379, 26789594, 27023846]; MRPL33 (IntAct/CORUM) [PMID 14681386, 14681455, 25838379, 26789594, 27023846]; MRPL34 (IntAct/CORUM) [PMID 14681386, 14681455, 25838379, 26789594, 27023846]; MRPL35 (IntAct/CORUM) [PMID 14681386, 14681455, 25838379, 26789594, 27023846]; MRPL36 (IntAct/CORUM) [PMID 14681386, 14681455, 25838379, 26789594, 27023846]; MRPL37 (IntAct/CORUM) [PMID 14681386, 14681455, 25838379, 26789594, 27023846]; MRPL38 (IntAct/CORUM) [PMID 14681386, 14681455, 25838379, 26789594, 27023846]; MRPL39 (IntAct/CORUM) [PMID 14681386, 14681455, 25838379, 26789594, 27023846]; MRPL4 (IntAct/CORUM) [PMID 14681386, 14681455, 25838379, 26789594, 27023846]; MRPL40 (IntAct/CORUM) [PMID 14681386, 14681455, 25838379, 26789594, 27023846]; MRPL41 (IntAct/CORUM) [PMID 14681386, 14681455, 25838379, 26789594, 27023846]; MRPL42 (IntAct/CORUM) [PMID 14681386, 14681455, 25838379, 26789594, 27023846]; MRPL43 (IntAct/CORUM) [PMID 14681386, 14681455, 25838379, 26789594, 27023846]; MRPL44 (IntAct/CORUM) [PMID 14681386, 14681455, 25838379, 26789594, 27023846]; MRPL45 (IntAct/CORUM) [PMID 14681386, 14681455, 25838379, 26789594, 27023846]; MRPL46 (IntAct/CORUM) [PMID 14681386, 14681455, 25838379, 26789594, 27023846]; MRPL47 (IntAct/CORUM) [PMID 14681386, 14681455, 25838379, 26789594, 27023846]; MRPL48 (IntAct/CORUM) [PMID 14681386, 14681455, 25838379, 26789594, 27023846]; MRPL49 (IntAct/CORUM) [PMID 14681386, 14681455, 25838379, 26789594, 27023846]; MRPL51 (IntAct/CORUM) [PMID 14681386, 14681455, 25838379, 26789594, 27023846]; MRPL52 (IntAct/CORUM) [PMID 14681386, 14681455, 25838379, 26789594, 27023846]; MRPL53 (IntAct/CORUM) [PMID 14681386, 14681455, 25838379, 26789594, 27023846]; MRPL54 (IntAct/CORUM) [PMID 14681386, 14681455, 25838379, 26789594, 27023846]; MRPL55 (IntAct/CORUM) [PMID 14681386, 14681455, 25838379, 26789594, 27023846]; MRPL57 (IntAct) [PMID 14681455, 25838379, 26789594, 27023846].
MRPL50 is in a complex with MRPL58 (IntAct) [PMID 14681455, 25838379, 26789594, 27023846]; MRPL9 (IntAct/CORUM) [PMID 14681386, 14681455, 25838379, 26789594, 27023846]; MRPS10 (CORUM) [PMID 14681386]; MRPS11 (CORUM) [PMID 14681386]; MRPS12 (CORUM) [PMID 14681386]; MRPS14 (CORUM) [PMID 14681386]; MRPS15 (CORUM) [PMID 14681386]; MRPS16 (CORUM) [PMID 14681386]; MRPS17 (CORUM) [PMID 14681386]; MRPS18A (IntAct/CORUM) [PMID 14681386, 14681455, 25838379, 26789594, 27023846]; MRPS18B (CORUM) [PMID 14681386]; MRPS18C (CORUM) [PMID 14681386]; MRPS2 (CORUM) [PMID 14681386]; MRPS21 (CORUM) [PMID 14681386]; MRPS22 (CORUM) [PMID 14681386]; MRPS23 (CORUM) [PMID 14681386]; MRPS24 (CORUM) [PMID 14681386]; MRPS25 (CORUM) [PMID 14681386]; MRPS26 (CORUM) [PMID 14681386]; MRPS27 (CORUM) [PMID 14681386]; MRPS28 (CORUM) [PMID 14681386]; MRPS30 (IntAct/CORUM) [PMID 14681386, 14681455, 25838379, 26789594, 27023846]; MRPS31 (CORUM) [PMID 14681386]; MRPS33 (CORUM) [PMID 14681386]; MRPS34 (CORUM) [PMID 14681386].
MRPL50 is in a complex with MRPS35 (CORUM) [PMID 14681386]; MRPS5 (CORUM) [PMID 14681386]; MRPS6 (CORUM) [PMID 14681386]; MRPS7 (CORUM) [PMID 14681386]; MRPS9 (CORUM) [PMID 14681386].